Organism: Mus musculus
Source: miEAA, GO Annotations indirect mature

microRNAs (14):
- mmu-miR-1199-5p
- mmu-miR-3095-5p
- mmu-miR-1912-3p
- mmu-miR-1192
- mmu-miR-495-3p
- mmu-miR-669f-3p
- mmu-miR-1b-5p
- mmu-miR-490-3p
- mmu-miR-1195
- mmu-miR-3089-5p
- mmu-miR-208a-5p
- mmu-miR-362-5p
- mmu-miR-5135
- mmu-miR-1896

microRNA set: cytoplasmic side of apical plasma membrane (GO:0098592)
